# kidney morphogenesis

Organism: Homo sapiens
Source: Gene Ontology annotations
Aspect: biological process
Evidence codes: IBA biological aspect of ancestor; IDA direct assay; IEA electronic annotation; IMP mutant phenotype; ISS sequence or structural similarity

Morphogenesis of a kidney. A kidney is an organ that filters the blood and excretes the end products of body metabolism in the form of urine.

Genes annotated directly (3):
- NPHP3 (nephrocystin 3): involved in, IMP PMID:18371931; IBA; IEA
- PRKX (protein kinase cAMP-dependent X-linked catalytic subunit): involved in, IDA PMID:17980165
- SOX4 (SRY-box transcription factor 4): involved in, ISS; IEA

Further genes annotated to more specific terms (51):
- AGTR2 (angiotensin II receptor type 2)
- BMP2 (bone morphogenetic protein 2)
- BMP4 (bone morphogenetic protein 4)
- CALB1 (calbindin 1)
- CITED1 (Cbp/p300 interacting transactivator with ED-rich tail 1)
- FGF1 (fibroblast growth factor 1)
- FGF2 (fibroblast growth factor 2)
- FOXD1 (forkhead box D1)
- FOXJ1 (forkhead box J1)
- GATA3 (GATA binding protein 3)
- GDNF (glial cell derived neurotrophic factor)
- GPC3 (glypican 3)
- GREM1 (gremlin 1, DAN family BMP antagonist)
- HES1 (hes family bHLH transcription factor 1)
- HES5 (hes family bHLH transcription factor 5)
- HNF1B (HNF1 homeobox B)
- HOXA11 (homeobox A11)
- HOXD11 (homeobox D11)
- HS3ST3A1 (heparan sulfate-glucosamine 3-sulfotransferase 3A1)
- HS3ST3B1 (heparan sulfate-glucosamine 3-sulfotransferase 3B1)
- IRX1 (iroquois homeobox 1)
- IRX2 (iroquois homeobox 2)
- IRX3 (iroquois homeobox 3)
- KIF26B (kinesin family member 26B)
- KLHL3 (kelch like family member 3)
- LGR4 (leucine rich repeat containing G protein-coupled receptor 4)
- LHX1 (LIM homeobox 1)
- LRRK2 (leucine rich repeat kinase 2)
- MYC (MYC proto-oncogene, bHLH transcription factor)
- NOG (noggin)
- NPNT (nephronectin)
- OSR1 (odd-skipped related transcription factor 1)
- PAX2 (paired box 2)
- PAX8 (paired box 8)
- PKD1 (polycystin 1, transient receptor potential channel interacting)
- PKD2 (polycystin 2, transient receptor potential cation channel)
- PPP3CA (protein phosphatase 3 catalytic subunit alpha)
- SALL1 (spalt like transcription factor 1)
- SHH (sonic hedgehog signaling molecule)
- SIX1 (SIX homeobox 1)
- SIX2 (SIX homeobox 2)
- SMO (smoothened, frizzled class receptor)
- SOX8 (SRY-box transcription factor 8)
- SOX9 (SRY-box transcription factor 9)
- TACSTD2 (tumor associated calcium signal transducer 2)
- TCF21 (transcription factor 21)
- TMEM59L (transmembrane protein 59 like)
- WNK4 (WNK lysine deficient protein kinase 4)
- WNT11 (Wnt family member 11)
- WNT7B (Wnt family member 7B)
- WT1 (WT1 transcription factor)

Identifier: GO:0060993
Parent terms: is a animal organ morphogenesis; part of kidney development
Child terms with annotated genes: metanephros morphogenesis (21); regulation of kidney size (4); regulation of cell proliferation involved in kidney morphogenesis (1); kidney rudiment formation (2); nephron morphogenesis (44); pronephros morphogenesis (1)
